NAD+ binding
Danio rerio, Gene Ontology annotations

Binding to the oxidized form, NAD, of nicotinamide adenine dinucleotide, a coenzyme involved in many redox and biosynthetic reactions.

Identifier: GO:0070403
Synonyms: NAD (oxidized) binding; oxidized NAD binding; oxidized nicotinamide adenine dinucleotide binding
Parent terms: is a anion binding; is a NAD binding
Aspect: molecular function
Evidence codes: IBA biological aspect of ancestor; IEA electronic annotation; ISS sequence or structural similarity

Genes annotated directly (2):
- uxs1 (UDP-glucuronate decarboxylase 1): enables, IEA; IBA
- sirt5 (sirtuin 5): enables, IEA; ISS

Genes annotated directly: enables, IEA (7):
ehhadh im:6906574 si:dkey-103i16.6 sirt1 sirt2 sirt3 sirt7
